Organism: Mus musculus
Source: Enrichr library MGI Mammalian Phenotype Level 4 2024
Set type: genes associated with a phenotype
Resource: http://www.informatics.jax.org/

Genes (22):
- Col4a4 (collagen, type IV, alpha 4)
- Lep (leptin)
- Rhpn1 (rhophilin, Rho GTPase binding protein 1)
- Rrm2b (ribonucleotide reductase M2 B (TP53 inducible))
- Mtss1 (MTSS I-BAR domain containing 1)
- Crim1 (cysteine rich transmembrane BMP regulator 1)
- Pkn1 (protein kinase N1)
- Gdnf (glial cell line derived neurotrophic factor)
- a (nonagouti)
- Lamb2 (laminin, beta 2)
- Col4a3 (collagen, type IV, alpha 3)
- Ddr1 (discoidin domain receptor family, member 1)
- Lmx1b (LIM homeobox transcription factor 1 beta)
- Myo9a (myosin IXa)
- Grm1 (glutamate receptor, metabotropic 1)
- Itga3 (integrin alpha 3)
- Fas (Fas cell surface death receptor)
- INS
- Col4a5 (collagen, type IV, alpha 5)
- E2f2 (E2F transcription factor 2)
- Gprc5a (G protein-coupled receptor, family C, group 5, member A)
- Wt1 (WT1 transcription factor)

Set: Increased Renal Glomerulus Basement Membrane Thickness MP:0011409
